Relations of Homo sapiens OSBPL8 in curated interaction databases, through Pathway Commons

OSBPL8 interacts with ACTBL2 (BioGRID) [PMID 33961781]; ADGRG5 (IntAct/BioGRID) [PMID 28514442, 33961781]; AHCY (IntAct) [PMID 28877994]; ALK (IntAct/BioGRID) [PMID 35384245]; AMFR (IntAct/BioGRID) [PMID 22119785, 32614325]; ANPEP (BioGRID) [PMID 34709727]; ARF6 (BioGRID) [PMID 34079125]; ARL4D (BioGRID) [PMID 33961781]; ASB14 (BioGRID) [PMID 33961781]; ASIC4 (IntAct/BioGRID) [PMID 28514442, 33961781]; ATG16L1 (BioGRID) [PMID 30196744]; ATG2A (IntAct) [PMID 31412244]; ATP2A1 (BioGRID) [PMID 34079125]; AVPR1B (BioGRID) [PMID 33961781]; AVPR2 (BioGRID) [PMID 33961781]; B3GAT1 (BioGRID) [PMID 34079125]; BAD (IntAct/BioGRID) [PMID 31980649]; BCAP31 (BioGRID) [PMID 34079125]; BTG3 (IntAct) [PMID 35914814]; C11orf52 (BioGRID) [PMID 34079125]; C3orf52 (BioGRID) [PMID 33961781]; C9orf78 (BioGRID) [PMID 35241646]; CAMKV (IntAct/BioGRID) [PMID 32707033]; CANX (IntAct/BioGRID) [PMID 29568061]; CAPZB (BioGRID) [PMID 35271311].
OSBPL8 interacts with CCDC6 (BioGRID) [PMID 35384245]; CD44 (IntAct/BioGRID) [PMID 28514442, 33961781]; CD74 (IntAct/BioGRID) [PMID 30833792]; CDC42 (BioGRID) [PMID 31871319]; CFTR (IntAct) [PMID 36012204]; CHMP4B (BioGRID) [PMID 31586073]; CHRNA7 (BioGRID) [PMID 33961781]; CIAO2A (BioGRID) [PMID 33961781]; CKAP4 (BioGRID) [PMID 34079125]; CLEC14A (BioGRID) [PMID 33961781]; CLEC4D (BioGRID) [PMID 34709727]; CLEC4E (BioGRID) [PMID 34709727]; CNGA4 (BioGRID) [PMID 33961781]; COPB2 (BioGRID) [PMID 35271311]; COPE (BioGRID) [PMID 35271311]; CSNK2A1 (BioGRID) [PMID 35271311, 36736316]; CSNK2A2 (IntAct/BioGRID) [PMID 32707033, 35271311, 36736316]; CSNK2A3 (BioGRID) [PMID 36736316]; CSNK2B (BioGRID) [PMID 35271311]; CT45A5 (BioGRID) [PMID 33961781]; CTTN (IntAct) [PMID 28877994]; CUL3 (BioGRID) [PMID 35563538]; CUL4B (BioGRID) [PMID 28225217]; CXADR (BioGRID) [PMID 34079125]; CYP26B1 (BioGRID) [PMID 33961781].
OSBPL8 interacts with DDR2 (IntAct/BioGRID) [PMID 35384245]; DDRGK1 (BioGRID) [PMID 32807901]; DERL1 (BioGRID) [PMID 34079125]; DGCR2 (BioGRID) [PMID 33961781]; DHFR2 (BioGRID) [PMID 34079125]; DISC1 (IntAct/BioGRID) [PMID 29961565]; DNAH12 (BioGRID) [PMID 33961781]; DNAJC1 (BioGRID) [PMID 33957083]; DNAJC14 (BioGRID) [PMID 33957083]; DNAJC16 (BioGRID) [PMID 33957083]; DNAJC19 (BioGRID) [PMID 33957083]; DNAJC25 (BioGRID) [PMID 33957083]; DNAJC5 (BioGRID) [PMID 33957083]; DPP4 (BioGRID) [PMID 34709727]; EDA (IntAct/BioGRID) [PMID 26186194, 28514442, 33961781]; EEF1AKMT3 (BioGRID) [PMID 33961781]; EGLN3 (BioGRID) [PMID 26972000]; EIF2B5 (BioGRID) [PMID 33961781]; ELOVL5 (BioGRID) [PMID 34079125]; EMC4 (BioGRID) [PMID 35271311]; EMC6 (BioGRID) [PMID 33961781]; EMD (BioGRID) [PMID 34079125]; EPHA8 (IntAct/BioGRID) [PMID 35384245]; ERGIC2 (BioGRID) [PMID 34079125]; ERLIN1 (BioGRID) [PMID 35271311].
OSBPL8 interacts with ERLIN2 (BioGRID) [PMID 35271311]; ESR1 (IntAct/BioGRID) [PMID 31527615]; ESR2 (BioGRID) [PMID 29509190]; ESYT1 (BioGRID) [PMID 35271311]; ESYT2 (BioGRID) [PMID 33961781]; FABP6 (BioGRID) [PMID 33961781]; FAM187B (BioGRID) [PMID 26186194]; FAM8A1 (IntAct/BioGRID) [PMID 28514442]; FBXO2 (BioGRID) [PMID 33961781]; FGD1 (BioGRID) [PMID 33961781]; FGFR1 (IntAct/BioGRID) [PMID 35384245]; FKBP8 (BioGRID) [PMID 32877691]; FLT1 (IntAct/BioGRID) [PMID 35384245]; FLT4 (IntAct/BioGRID) [PMID 35384245]; FZR1 (BioGRID) [PMID 33306668]; GJA1 (BioGRID) [PMID 34079125]; GJD3 (BioGRID) [PMID 34079125]; GLG1 (BioGRID) [PMID 33961781, 35271311]; GLT8D2 (IntAct/BioGRID) [PMID 26186194, 28514442, 33961781]; GOLT1B (IntAct/BioGRID) [PMID 26496610]; GPR180 (BioGRID) [PMID 33961781]; GPR183 (IntAct/BioGRID) [PMID 26186194, 28514442, 33961781]; H2BC21 (IntAct) [PMID 30021884]; HADHA (BioGRID) [PMID 33961781]; HDAC6 (BioGRID) [PMID 35676659].
OSBPL8 interacts with HECW2 (BioGRID) [PMID 24163370]; HLA-G (BioGRID) [PMID 33961781]; HRAS (IntAct) [PMID 30194290]; HSD17B11 (BioGRID) [PMID 34079125]; HSD3B7 (BioGRID) [PMID 34079125]; IFI16 (BioGRID) [PMID 25693804]; IFNLR1 (BioGRID) [PMID 33961781]; IGF1R (IntAct/BioGRID) [PMID 35384245]; IL17RA (BioGRID) [PMID 33961781]; INSR (IntAct/BioGRID) [PMID 35384245]; INSRR (BioGRID) [PMID 33961781]; KIF14 (BioGRID) [PMID 31586073]; KRAS (IntAct/BioGRID) [PMID 30194290, 34079125]; LAMP1 (IntAct/BioGRID) [PMID 29568061, 34079125]; LAMP2 (BioGRID) [PMID 34079125]; LAMTOR1 (BioGRID) [PMID 34079125]; LGALS1 (BioGRID) [PMID 33961781]; LMAN1 (BioGRID) [PMID 34079125]; LMBR1L (BioGRID) [PMID 31073040]; LMNA (BioGRID) [PMID 24623722]; LNPK (BioGRID) [PMID 34079125]; LRRC59 (BioGRID) [PMID 34079125]; MARCKS (BioGRID) [PMID 34079125]; MDC1 (BioGRID) [PMID 22990118]; MINK1 (BioGRID) [PMID 32640226].
OSBPL8 interacts with MRPL42 (BioGRID) [PMID 33961781]; MYLK (IntAct/BioGRID) [PMID 32707033]; NAGLU (BioGRID) [PMID 33961781]; NAPA (IntAct) [PMID 28877994]; NAPG (IntAct) [PMID 28877994]; NBR1 (BioGRID) [PMID 33545068]; NMUR2 (IntAct/BioGRID) [PMID 28514442]; NR2C2 (BioGRID) [PMID 30463901]; NRAS (IntAct/BioGRID) [PMID 30194290]; NTRK1 (BioGRID) [PMID 25921289]; NTRK3 (IntAct/BioGRID) [PMID 35384245]; NUP155 (BioGRID) [PMID 34079125]; OPTN (BioGRID) [PMID 33545068]; OR1M1 (BioGRID) [PMID 33961781]; OR2M7 (BioGRID) [PMID 33961781]; OR6T1 (BioGRID) [PMID 33961781]; OSBPL5 (IntAct/DIP/BioGRID) [PMID 26206935, 28514442, 33961781]; OTOP1 (BioGRID) [PMID 33961781]; OTULIN (BioGRID) [PMID 31504727]; OTULINL (BioGRID) [PMID 31056421]; P2RY1 (IntAct/BioGRID) [PMID 28514442]; P2RY6 (IntAct/BioGRID) [PMID 30833792]; PANX1 (BioGRID) [PMID 34079125]; PCDHGB2 (BioGRID) [PMID 33961781]; PCM1 (BioGRID) [PMID 35384245].
OSBPL8 interacts with PDPK1 (IntAct/BioGRID) [PMID 31980649, 32707033]; PGRMC1 (BioGRID) [PMID 35271311]; PHGDH (IntAct) [PMID 28877994]; PIGH (BioGRID) [PMID 33961781]; PIH1D1 (BioGRID) [PMID 28515276]; PLEKHA4 (BioGRID) [PMID 31091453]; PLEKHA7 (IntAct) [PMID 28877994]; PPP4R3B (BioGRID) [PMID 26344197]; PRKCB (IntAct/BioGRID) [PMID 31980649]; PRKN (BioGRID) [PMID 35509820]; PSPC1 (BioGRID) [PMID 35271311]; PTGER3 (IntAct/BioGRID) [PMID 26186194, 28514442, 33961781]; PTGIR (IntAct/BioGRID) [PMID 28514442]; PTPN1 (BioGRID) [PMID 32877691]; PTPRCAP (BioGRID) [PMID 33961781]; PXMP2 (BioGRID) [PMID 34079125]; RAB11A (BioGRID) [PMID 34079125]; RAB27A (IntAct/BioGRID) [PMID 30833792]; RAB35 (BioGRID) [PMID 34079125]; RAB3B (BioGRID) [PMID 34079125]; RAB4A (BioGRID) [PMID 34079125]; RAB5A (BioGRID) [PMID 34079125]; RAB5C (BioGRID) [PMID 34079125]; RAB7A (BioGRID) [PMID 34432599]; RAB9A (BioGRID) [PMID 34079125].
OSBPL8 interacts with RAC1 (BioGRID) [PMID 31871319]; RAC2 (BioGRID) [PMID 31871319]; RAC3 (BioGRID) [PMID 31871319]; RAF1 (BioGRID) [PMID 36244648]; RB1CC1 (BioGRID) [PMID 34226595]; REEP5 (BioGRID) [PMID 34079125]; RER1 (BioGRID) [PMID 35271311]; RET (IntAct/BioGRID) [PMID 35384245]; RHBDD1 (BioGRID) [PMID 31177093]; RHOA (BioGRID) [PMID 31871319]; RHOB (BioGRID) [PMID 34079125]; RHOC (BioGRID) [PMID 31871319]; RHOD (BioGRID) [PMID 31871319]; RHOF (BioGRID) [PMID 31871319]; RHOG (BioGRID) [PMID 31871319]; RHOH (BioGRID) [PMID 31871319]; RHOJ (BioGRID) [PMID 31871319]; RHOQ (BioGRID) [PMID 31871319]; RHOU (BioGRID) [PMID 31871319]; RIPK4 (IntAct/BioGRID) [PMID 26972000]; RND1 (BioGRID) [PMID 31871319]; RND2 (BioGRID) [PMID 31871319]; RND3 (BioGRID) [PMID 31871319]; RNF4 (BioGRID) [PMID 29180619]; ROS1 (IntAct/BioGRID) [PMID 35384245].
OSBPL8 interacts with RPN1 (IntAct/BioGRID) [PMID 28877994, 34079125]; RPN2 (BioGRID) [PMID 34079125]; RPRD1B (IntAct) [PMID 28877994]; RPSA (IntAct) [PMID 28877994]; RRBP1 (IntAct) [PMID 28877994]; RSPRY1 (IntAct) [PMID 28877994]; RTN4 (BioGRID) [PMID 35271311]; RXFP2 (BioGRID) [PMID 33961781]; RYBP (IntAct) [PMID 34316702]; S1PR4 (BioGRID) [PMID 33961781]; SAFB (IntAct) [PMID 28877994]; SDC2 (IntAct/BioGRID) [PMID 28514442, 33961781]; SDC4 (IntAct) [PMID 28877994]; SEC13 (IntAct) [PMID 28877994]; SEC23A (IntAct) [PMID 28877994]; SEC23B (IntAct) [PMID 28877994]; SEC24C (IntAct) [PMID 28877994]; SEC61B (BioGRID) [PMID 34079125, 35271311]; SEC62 (BioGRID) [PMID 32788342, 33961781, 34079125]; SEC63 (BioGRID) [PMID 33957083]; SEH1L (IntAct) [PMID 28877994]; SEMA7A (IntAct) [PMID 28877994]; SEPHS1 (IntAct) [PMID 28877994]; SEPTIN2 (IntAct) [PMID 28877994]; SEPTIN7 (IntAct) [PMID 28877994].
OSBPL8 interacts with SERPINH1 (IntAct) [PMID 28877994]; SET (IntAct) [PMID 28877994]; SETD1A (IntAct) [PMID 28877994]; SF1 (IntAct) [PMID 28877994]; SFPQ (IntAct) [PMID 28877994]; SGF29 (IntAct) [PMID 28877994]; SGTA (IntAct) [PMID 28877994]; SH2D3C (IntAct/BioGRID) [PMID 31980649]; SH3GL1 (IntAct) [PMID 28877994]; SH3KBP1 (IntAct) [PMID 28877994]; SHKBP1 (IntAct) [PMID 28877994]; SIK3 (IntAct/BioGRID) [PMID 32707033]; SIPA1L3 (IntAct) [PMID 28877994]; SIRT7 (BioGRID) [PMID 22586326]; SLBP (IntAct) [PMID 28877994]; SLC2A8 (BioGRID) [PMID 33961781]; SMN1 (IntAct) [PMID 28877994]; SMN2 (IntAct) [PMID 28877994]; SMTN (IntAct) [PMID 28877994]; SMURF1 (BioGRID) [PMID 34662580]; SNAP25 (BioGRID) [PMID 32734583]; SNCA (BioGRID) [PMID 36634849]; SNRNP70 (IntAct) [PMID 28877994]; SNW1 (IntAct) [PMID 28877994]; SNX9 (IntAct) [PMID 28877994].
OSBPL8 interacts with SOCS1 (IntAct/BioGRID) [PMID 31980649]; SORBS1 (IntAct) [PMID 28877994]; SORBS2 (IntAct) [PMID 28877994]; SPAG5 (IntAct) [PMID 24424245]; SPINT1 (IntAct) [PMID 28877994]; SPINT2 (BioGRID) [PMID 26186194]; SPPL2B (IntAct/BioGRID) [PMID 28514442, 33961781]; SPTAN1 (IntAct) [PMID 28877994]; SPTBN1 (IntAct) [PMID 28877994]; SQSTM1 (IntAct/BioGRID) [PMID 20562859, 28877994, 30581152]; SRC (IntAct) [PMID 28877994]; SRP9 (BioGRID) [PMID 35271311]; SRRM2 (IntAct) [PMID 28877994]; SRRT (IntAct) [PMID 28877994]; SSR1 (IntAct/BioGRID) [PMID 28877994, 34079125]; ST7 (BioGRID) [PMID 29395067]; STAG2 (BioGRID) [PMID 31010829]; STIM1 (BioGRID) [PMID 34079125]; STOML2 (IntAct) [PMID 28877994]; STON2 (IntAct) [PMID 28877994]; STX4 (BioGRID) [PMID 34079125]; STX6 (BioGRID) [PMID 34079125]; STX7 (BioGRID) [PMID 34079125]; SYK (IntAct/BioGRID) [PMID 32707033]; SYNE3 (BioGRID) [PMID 34079125].
OSBPL8 interacts with SYVN1 (BioGRID) [PMID 31056421]; TAS1R2 (BioGRID) [PMID 33961781]; TBX5 (BioGRID) [PMID 35182466]; TCERG1 (IntAct/BioGRID) [PMID 30021884]; TCTN2 (IntAct/BioGRID) [PMID 26638075]; TCTN3 (IntAct/BioGRID) [PMID 26638075]; TEX264 (BioGRID) [PMID 26186194]; TFCP2 (IntAct) [PMID 20195357]; TIPARP (BioGRID) [PMID 35439318]; TMBIM6 (BioGRID) [PMID 33961781]; TMED10 (BioGRID) [PMID 35271311]; TMED3 (BioGRID) [PMID 26186194]; TMEM17 (IntAct/BioGRID) [PMID 26638075]; TMEM171 (BioGRID) [PMID 26186194]; TMEM216 (IntAct/BioGRID) [PMID 26638075]; TMEM38B (BioGRID) [PMID 33961781]; TMEM9 (BioGRID) [PMID 33961781]; TMEM9B (BioGRID) [PMID 33961781]; TMPO (BioGRID) [PMID 34079125]; TMPRSS11B (BioGRID) [PMID 34709727]; TMPRSS2 (BioGRID) [PMID 34709727]; TMT1A (BioGRID) [PMID 34079125]; TPRA1 (IntAct/BioGRID) [PMID 28514442, 33961781]; TPTE (BioGRID) [PMID 28675297]; TRIM67 (BioGRID) [PMID 36215168].
OSBPL8 interacts with UBC (BioGRID) [PMID 28190767]; UBXN6 (BioGRID) [PMID 33961781]; UFL1 (BioGRID) [PMID 32807901]; UNC93B1 (IntAct/BioGRID) [PMID 30833792]; USP5 (BioGRID) [PMID 31410188]; VAMP5 (IntAct/BioGRID) [PMID 30833792]; VAPB (BioGRID) [PMID 35271311]; VIRMA (BioGRID) [PMID 29507755]; YWHAE (BioGRID) [PMID 35271311]; YWHAG (IntAct/BioGRID) [PMID 36931259]; YWHAH (IntAct/BioGRID) [PMID 36931259]; YWHAZ (BioGRID) [PMID 35271311]; ZDHHC12 (BioGRID) [PMID 33961781]; ZFPL1 (BioGRID) [PMID 34079125]; ZNF460 (BioGRID) [PMID 33961781]; ZNF746 (BioGRID) [PMID 25315684]; ZNRF4 (IntAct/BioGRID) [PMID 28514442, 33961781]; ZRANB1 (BioGRID) [PMID 35944360].